# Megacystis microcolon intestinal hypoperistalsis syndrome

Organism: Homo sapiens
Source: Enrichr library Rare Diseases AutoRIF ARCHS4 Predictions
Set type: genes associated with a disease
Resource: https://amp.pharm.mssm.edu/geneshot/

Genes (200):
ABL1 ACIN1 ACTA2 ACTG2 ACTN1 ACTN4 ADAM33 ADAMTS2 ADGRA2 AKT1 ANAPC2 ANKRD52 AP3D1 ARFGAP1 ARHGEF17 ARHGEF25 ATN1 ATP2B4 ATXN2L BAG6 BCAR1 BTBD2 C1R CALD1 CAPNS1
CARM1 CAVIN1 CD151 CD248 CD81 CDC42BPB CDC42EP1 CENPB CHPF2 CICP14 CNN1 CNOT12 COL16A1 COL18A1 COL1A1 COL4A2 COL5A1 COL6A1 COL6A2 CREB3L1 CRTAP CSPG4 CSRP1 DAPK3 DDR2
DVL3 EFEMP2 EHD2 EMILIN1 EPB41L2 ERF EVC FBXL19 FKBP10 FLNA FSTL1 GANAB GAS6 GCN1 HDLBP HMCN2 HNRNPUL1 IGFBP4 IGFBP7 INF2 INPPL1 INTS1 IRAG1 JCAD KANK2
KDM5C KHSRP KIF1C KIRREL1 LAMB2 LAMC1 LASP1 LENG8 LIMS2 LMNA LMOD1 LOXL2 LPP LRP1 LRP5 LTBP3 LTBP4 LZTS2 MAP3K6 MARVELD1 MFGE8 MGAT4B MINK1 MOGS MPRIP
MRC2 MRGPRF MXRA8 MYH11 MYH9 MYL9 MYLK MYO1C NACC1 NCOR2 NDST1 NEURL1B NEURL4 NFE2L1 NFIC NID1 NOP9 NUCB1 NUMA1 PALLD PARVA PDGFRB PDLIM7 PGM5 PHRF1
PIEZO1 PIP5K1C PKD1 PKD1P1 PLXNB2 PODN PPP1R12B PPP1R12C PRKCSH PRR12 PRRC2A PTK7 PTPN23 PXDN RAB11FIP5 RBPMS RP11-958N24.1 RRBP1 RUSF1 SBF1 SCAF1 SCARF2 SCRIB SDF4 SEC16A
SEC61A1 SELENON SEPTIN9 SERPINH1 SH3PXD2A SIN3B SKI SLC12A4 SLC38A10 SLC39A7 SLC4A2 SMG5 SMTN SNRNP70 SNX33 SORBS3 SRCAP SRF SRRM2 SSC5D STRN4 SUPT6H SYDE1 SYMPK SYNM
SZRD1 TAGLN TAOK2 TBC1D2B TEAD3 TGFB1I1 TIMP2 TLN1 TMEM259 TNRC18 TNS1 TNS2 TPM2 TPM4 TRIOBP TSPAN9 U2AF2 UPF1 VASN VCL WDR1 ZC3H7B ZNF469 ZNF865 ZSWIM8
